Organism: Homo sapiens
Source: Enrichr library DisGeNET
Set type: genes associated with a disease
Resource: https://www.disgenet.org

Genes (9):
- DLL3 (delta like canonical Notch ligand 3)
- GDF6 (growth differentiation factor 6)
- HES7 (hes family bHLH transcription factor 7)
- LFNG (LFNG O-fucosylpeptide 3-beta-N-acetylglucosaminyltransferase)
- MESP2 (mesoderm posterior bHLH transcription factor 2)
- PAX1 (paired box 1)
- RIPPLY2 (ripply transcriptional repressor 2)
- SOX9 (SRY-box transcription factor 9)
- TBX6 (T-box transcription factor 6)

Set: Jarcho-Levin syndrome
